Organism: Homo sapiens
Source: PanglaoDB
Organ: Embryo
Germ layer: Zygote

Canonical markers (17):
- SOX11 (SRY-box transcription factor 11)
- EPCAM (epithelial cell adhesion molecule)
- CLDN7 (claudin 7)
- ERAS (ES cell expressed Ras)
- CDH1 (cadherin 1)
- NANOG (Nanog homeobox)
- POU5F1 (POU class 5 homeobox 1)
- MFAP2 (microfibril associated protein 2)
- INA (internexin neuronal intermediate filament protein alpha)
- DPYSL5 (dihydropyrimidinase like 5)
- SLC35D3 (solute carrier family 35 member D3)
- BCL11A (BCL11 transcription factor A)
- CLDN6 (claudin 6)
- CRIPTO (cripto, EGF-CFC family member)
- CRMP1 (collapsin response mediator protein 1)
- CXCL12 (C-X-C motif chemokine ligand 12)
- LEF1 (lymphoid enhancer binding factor 1)

Cell type: Epiblast cells
